SMAD5 (SMAD family member 5) (part 2 of 4)
Homo sapiens, GTRD 20.06

Method: at least one ChIP-seq meta-cluster of the factor in the promoter, -1000 to +100 bp from the transcription start site

Bound genes, continued:
ZFP36L1, TMEM59, MLEC, RPS2, ATG16L1, GRPEL1, BCL3, ZNF785, AC135050.5, ARPC5, ORMDL1, GPR176, ZDHHC24, DPH3, SNORD43, AACS, PSPH, ENSG00000176124, SMAD1, DDOST, RUSF1-DT, NPM1, ENSG00000229947, SHLD1, MRPL35,
SCAF8, WDR35-DT, SERBP1, KPNA4, ORC3, HDGFL2, UTP20, ENSG00000258674, ALAS1, AC096649.1, AC024651.2, BST2, PPP1R10, RPL9, ENSG00000227799, COX20, POLH, MIR1289-1, CYB5D2, CCHCR1, ENSG00000234062, TTC14, COSMOC, CDKN2C, SAMD8,
EGOT, DBIL5P, ZDHHC13, FRAT1, MAPDA, GNPDA2, SMURF1, DRC9, RORA-AS1, ENSG00000268400, CTDSPL2, HOXB-AS1, TMEM38A, RASSF5, DIPK1A, BTRC, ZNF542P, CDYL-AS1, CFAP61, SLC30A5, KLHL18, PA2G4, ENSG00000214265, AF127936.1, AC009088.2,
ANKRD33BP1, NIPA1, HSPA14, ACER2, ENSG00000262633, ARL4A, PARP14, GGT7, NCDN, MAP3K4, BTBD7, JOSD1, MBNL1, NT5M, PEX7, SHMT1, PIERCE1, Y_RNA, ENSG00000144455, HEIH, TOLLIP-DT, SERTAD1, DHRS4L1, TIMP1, AC087239.1,
PDIA5, C1orf74, HIPK1-AS1, AC004771.4, ENSG00000267905, NCAPD3, AFAP1-AS1, MELTF-AS1, EPS15L1, RPL35AP29, ENSG00000260475, ENSG00000242073, AC079949.2, Vault-3, NSA2, NR3C1, CCDC6, B3GAT3, ENSG00000262001, LPIN1, DNAJC10, FAM86FP, ENSG00000282827, PHTF1, INPP5F,
CSGALNACT1-AS1, TIPE1, UNK, SSBP1, AC084125.1, RPL23, GRAMD4, GON4L, ZNF593, TMEM60, HNRNPH1, CKAP4, BTBD1, HSPA13, CSGALNACT2, ZNF587, SIRT2, MRPL27, ENSG00000278050, RNF43, PIGC, DYNC2I1, ARRDC3, RUFY3, ENSG00000275198,
LOC124906209, ZNF250, AC106744.1, TGFBI, C11orf71, NT5C3A, RAPGEF2, PLD1, GNB1, SP2, ENSG00000257718, PPP2CB, DRC10, FCHSD1, ENSG00000232412, RBM15-AS1, ENSG00000253395, SLCO1A2, STARD3, INCA1, ZNF721, LOX, CALM3, NCOR1, MED13L,
VMP1, TJAP1, EIF4G2, SLX4, ENSG00000253633, AP001437.1, ENSG00000225727, ZBED1, ANKRD34A, APOBEC3B, PRPS1, ZBTB45, ENSG00000257433, CETN3, BRD9, TMEM143, AFTPH, RBP5, SLC15A4, SNRNP25, AC010271.2, Z94721.1, C20orf144, GPHN, MMADHC,
LRFN4, UBE2V1, MSL3, JOSD2, HBP1, JPX, BCAP31, GFPT2, WDR20, CENPB, OXA1L, UAP1, MHENCR, SPICE1, ENSG00000237298, ABCA8, IMP4, ENSG00000277782, CBX2, ENSG00000230310, ELP5, MIR4513, ATP5MC2, TMPO-AS1, SNAPC3,
FASTK, ESYT2, LOC124901405, GOT1, MIR3913-1, PIH1D1, TIMMDC1, DUSP4, PMPCB, NDUFB10, TAF9B, ASXL2, MSN, C3orf80, ABCB9, RPS6KA3, RAB12, TPP1, ACOX1, SMIM10L1, SAP130, ENSG00000227946, ELP1, CPS1, NOC3L,
KIF7, CHORDC1, TMEM37, SLC41A2, PIGG, FMR1, GTSE1, USP36, RPN2, TSPYL4, ST8SIA6-AS1, QDPR, MAP3K8, FAF2, CASP2, TUBB6, CETN3-AS1, ACADVL, MED1, ENSG00000257341, C9orf163, CUEDC2, AC011815.1, GRHPR, PITRM1,
FKTN-AS1, GIN1, TTC21B, NME2, SGSM2, UBE2D4, ENSG00000267265, PLCD1, ENSG00000235058, SNORD58B, TMEM41A, FNDC7, MYO16, ENSG00000258653, CCDC66, AL020997.2, ENSG00000181135, SYNGR3, TCEANC2, ALS2, FBXW11, SLC17A5, PPP4R3B-DT, CASP6, ERLIN1,
CXorf38, ZNF713, MIR5188, PARP12, MSANTD4, SLC35H1, CIRSR, CORO7-PAM16, EP400P1, CDC25B, PARN, TGILR, SCLT1, NICN1, NFYA, ENSG00000257052, PFN4, IGLV2-33, CSAG1, DDAH2, SLC25A45, CXXC4, DRG2, ZNF691-DT, ZNF586,
TSC22D3, CDC42SE2, PHF21A, TOX2, SINHCAF, MRPL44, LZIC, CFAP96, C2orf42, TSPAN31, OSTF1, CCDC88A, MDH1B, FUCA2, PFKFB3, ART5, ENSG00000268870, BAMBI, FAM131C, DNAJC1, PSMD10, LINC02762, ATL1, AC009093.4, LRRC8E,
ACVR2B, H3-3B, GDA, RPL39, CACYBP, CYB5B, RPS6, CREB1, DGAT1, SUPT4H1, TRAJ28, ABHD17B, LMBRD2, RPGR, ENSG00000268790, DCBLD1, NOCT, AC004803.1, SHMT2, HDHD3, TINF2, ARFGAP2, TSGA10, NOP58, ENSG00000263551,
WIPF2, PCGF1, STX4, GGA1, COMMD8, CEP290, RN7SL2, CDC42, NUDT22, ISOC2, ENSG00000224043, UBA1, MBNL2, UQCC5, DCXR-DT, LINC00240, DAD1, ZBTB6, RPL31, MTMR9, CALCOCO2, KIF20B, POLR1G, NCKAP1L, H2BC7,
TIGD7, ARF1, GRK3, AC019349.1, XRCC3, DHCR7-DT, ECM1, SLC10A3, HUWE1, MYH9, DIAPH1, HELLS, DPH5, AC078846.1, ZFTRAF1, RNF135, RPL26L1-AS1, ZNF75A, LINC01287, LACTB2-AS1, ROCK1, ZCCHC4, NUP35, CLDN14-AS1, FOSL1,
MTCH1, GNS, UBR3, FLVCR1-DT, FNIP2, NTRAS, ZNF350, MCUR1, ZBTB24, ZSCAN29, HIKESHI, EIF2S2, ODAD3, HCP5, ENSG00000270876, DPH6-DT, CAD, TAF10, XTBD1, PYGB, UPF3B, MSH2, DDX55, HDAC11-AS1, C19orf38,
PALB2, SPNS1, H2BC26, CYTIP, RRBP1, IQCH, ZBTB34, ZNF461, RAB4A, ENSG00000269859, TRIM33, POLI, EML2, RPP14, HSD17B6, PLEKHG5, CHN1, GALNT10, CDK4, PGAP1, CUL5, MRPL11, TMEM154, MAP4K3-DT, MXRA7,
ENSG00000151327, IL11, GFM1, GABPB1, DKKL1, MT-TP, SFSWAP, ENSG00000227543, URM1, TMED9, BAIAP2-DT, NSUN2, MEA1, PRKAR2A, AUH, ENSG00000230084, OIP5, INPPL1, ITGA11, ENSG00000278013, ZMYM6, MTX2, IFNAR1, IRS2, WAS,
PGBD2, ENO1-AS1, MAF1, RNVU1-34, RAB22A, ENSG00000254732, TCAIM, LINC00847, AC092279.1, BORCS8, CIT, DYNLRB1, CEP104, RC3H1-DT, INTS13, YWHAE, REV3L, TEX264, FBXO22, EMILIN1, MIA2, POLR1C, LINC02728, TNPO3, POLR3H,
ERP44, VPS33B, ATPAF1, NOL4L, METTL23, MIR6720, ENSG00000269307, AC091965.1, STARD3NL, BORA, UBE2D3, AKR1A1, MMAB, HIBCH, MTDH, CORO1B, AC084030.1, MOCS3, SACK1A, AC003092.1, LCA5L, TMEM94, ZNF891, BCL2L2-PABPN1, CDHR3,
ACTG1P25, PRR12, TUBB4B, ZNF587B, IPO7, REEP4, GTF3C2-AS2, P3H2, ANKRD33B, TSSK6, CARHSP1-DT, USP10, BTNL12P, DAZAP2, HGH1, MIR3190, HNRNPA0, ZNF169, CLCF1, PEA15, NPRL2, AP1M1, PFDN5, CCDC137, ALMS1,
SLC13A3, SNORD61, FGF13, ENSG00000267082, MICAL2, PDPR2P, F8, ALG3, TAGAP, RTL10, TRAPPC2L, ACTR1B, ACLY, GABARAPL2, MAP3K5, SCFD1, SNRNP27, TUBAL3, SUGCT, CYP51A1, SLC9A6, SMS, TM9SF1, TCEAL9, MYG1,
TERF2, APOOL, ANKHD1-DT, SETMAR, XPOTP1, ATF5, IGFBP4, FANCL, ENSG00000230185, AKAP1, MTMR2, MYLIP, CD320, R3HCC1L, TSLIG2, CCNL2, CFAP119, ZNF775, CEP68, ZNF670-ZNF695, YTHDC1, TRIP10, HSCB, ATAD2B, CRYBG2,
SLC1A5, NFATC3, CSNK1G1, LRRC27, CAPZA1, GXYLT2, LINC01234, YY1, RNU2-2, IFI16, ENSG00000226212, SLC35F5, ERCC2, ZNF473, VPS9D1-AS1, DCP1A, AMPD3, FLJ30679, ENSG00000258325, DDX23, CDK8, ZC3H7A, ENSG00000279164, GET1, AC093424.1,
ENSG00000272693, NUP85, DIMT1, ARID4B, ENSG00000225173, IK, LINC01778, ATXN7L1, ENSG00000233483, KCTD13, SCG5, VTI1A, LOC124900193, GNB4, SEL1L, RPL26, ZNF768, KIF15, MCCC2, CBX1, SNRPC, TRAFD1, SETD3, CNBD2, SSU72,
CLP1, ZNF808, RGS2, RPL8, MGLL, CAMK2D, SLC39A1, BAIAP2, HMOX1, TMEM177, DUSP2, GAREM1, MIR6815, COCH, RAD23B, SAMD4A, LOC100652758, NINL, CREM, CWC25, LRRFIP2, EME2, MZF1, MRPS23, RAD17,
ENSG00000272896, ARHGEF3, TPM4, NDUFA8, LRIF1, PPM1N, WDR1, ERBB2, CPAMD8, IMPA2, MPV17, METTL18, UFD1, SIL1, SERPINI1, LNC-LBCS, NDUFAF2, LINC02983, YWHAG, SCHLAP1, CHKB-CPT1B, GRSF1, MPHOSPH6, RPS16, PPP1R11,
SNRPD3, GPS1, DYNC1I2, SNX5, AP1G2, ENSG00000186301, EXOC7, PNPLA7, KBTBD7, RPL15, SPAG7, MAPRE2, TAF7, ERCC6L, SS18L2, ENSG00000268889, SH2D2A, MAN2B2, BAK1, COA8, KHK, SLC25A39, NDUFAF1, CDK13, ENSG00000258677,
NDUFS2, RHOA, ENSG00000234699, NDUFA9, RAB5B, BNIP2, CXXC1, PKHD1L1, NUP214, CCDC174, RACK1, EBAG9, RNF11, ID1, TMED7, TMEM126B, AUNIP, CYP2R1, KCNK5, HCG18, ADISSP, SNAPC1, THUMPD1, GFY, LRP4-AS1,
RNU2-59P, HIVEP1, KICS2, EIF3A, CCDC51, TPCN2, EEF1AKMT2, RMI2, DNMT1, CDC16, ST6GALNAC1, MARS1, SELENOH, GFUS, BCDIN3D, PPT1, CUTC, RCC2, SH3BGRL, ARRDC1, RCE1, POFUT2, NDUFS5, ZNF12, AKAP3,
ENSG00000259755, CIAPIN1, MSX1, CLN5, LOC105371062, ZKSCAN2, FBXO3, PGPEP1, TMX1, SNORD49A, ZNF827, NEMF, AMBRA1, DACT1, CRIPT, CDK12, B3GALT6, ENSG00000270761, NRAV, AC010654.1, RPAP1, TP53RK, COP1, KMT2C, BLNK,
ENSG00000212127, AC008875.1, SLC25A11, PROCA1, LY75, NBPF26, H2BC5, ING2, PMF1-BGLAP, AKAP8, IFI30, RNASEH2B, ENSG00000276991, HBE1, ATOX1, EPC1-AS1, ARID3B, ENSG00000274259, PAK1, BGLT3, TSPYL6, ENSG00000279329, MIR4482, NUDT6, ENSG00000230658,
GPR65, ARHGAP24, ARFGEF1, PTPRA, PURB, ZDHHC20, ADAMTSL4, TOP2B, GEMIN6, FAM151B, EXD3, CDC50A, NDUFB8, GTF3C6, CHILL1, AGFG2, RN7SKP11, MMS19, ATP6AP1, RNF187, STAG2, PPID, DUSP5, LINC02321, PFAS,
GDF15, MMP2, ZNF485, PAG1, SNHG11, ENSG00000244879, MIEN1, RPS24, NUDCD1, ENSG00000267299, SRD5A1, IMMT, IGHMBP2, RPL28, UTP11, AC090617.1, GDAP2, MOCS2, ODF2, CENPC, ENSG00000279809, TOE1, ENSG00000224505, HUS1, ENSG00000237978,
MTF1, ARHGAP11B-DT, NUP93, FAUP4, KBTBD6, RCHY1, KATNAL1, TTC8, TIMM22, DDX10, ACTN4, ENSG00000267340, ENSG00000249262, THAP4, SUN2, KIF23-AS1, ENSG00000187172, NXT2, PMS2, CCL5, TENT5A, WDR75, ASNS, PRORSD1P, EIF2AK1,
SNHG20, ENSG00000244649, DPH6, CKAP2L, TMX4, SCRN2, ENSG00000235151, ELOA-AS1, CFAP52, TMEM185B, PPP1CB, VSIG10, BTAF1, HDIP1, ENSG00000245970, RPS19BP1, KMT5C, FBXO33, EREG, ATP5MC3, USP33, ENSG00000272663, TMEM43, LINC02958, VPS50,
RPS11, AL139246.5, ENSG00000269921, ZNF143, DHRS4L2, AC123595.2, UBE2V2, SNX1, EXD2, CCNK, RPP21, SACS, C8orf58, P3H2-AS1, FLVCR1, BRPF1, SUPT6H, SLC25A13, MAP3K2-DT, EXOSC8, RAD9B, DDB2, SMPD1, HES1, NUDT9,
NSD3, ENSG00000224565, DRAM2, AP005131.7, PPP4R2, AP005329.3, NRARP, TMEM101, VCP, AC010894.3, MBTPS1, IQGAP3, RNU5B-1, LCA5, CLYBL, OXLD1, PCSK9, GATB, THOC5, TIMM44, ENSG00000272172, TMEM267, ENSG00000249846, STK38L, PCBP2,
PPM1D, THUMPD3-AS1, SLFN11, ADAM10, UBIAD1, FBXW7, DHRS4-AS1, TNKS2-DT, PMPCA, MIR6891, ALDOA, CARD19, ENSG00000280671, PRKAR1A, SNX19, NUS1, PIK3C3, ARHGAP4, ACTR3C, SPRED2, SCARB2, NEMP2, FCHSD2, ZNF280D, RWDD3,
CNTRL, PMEPA1, FLNC-AS1, FABP5P3, TRAK2, DENND6A, CNIH3, YIPF6, ENSG00000203321, URGCP, LOC102723834, OXSM, LOC101928295, NFKBID, STK17B, ENSG00000258793, ZNF730, RHOV, STX10, VEZF1, RIOX1, TDP2, METTL2A, USP22, ANKRD42-DT,
EMC3, ENSG00000253695, NCOA2, NUDT13, S100A2, MIR3124, HLA-DMB, AMN1-AS1, PSMG4, AC131254.2, PNMA8A, LCK, CCNB2, RBM25, WDFY1, LRRC57, HYAL1, ITPR1-DT, GNL3, DTX4, ENSG00000272916, CLEC2D, METTL15, ITPRID2, TMEM268,
FTO, SACK1G, C2, SHC4, ZNF20, MRPS31P5, SMC3, UFSP1, AL080276.2, AC004839.2, PSD4, SF3A3, ENSG00000254842, ENSG00000273654, ST13, AC034102.3, TRIM27, RBM23, EPHB3, CCZ1, TRMT10B, NOL11, ZNF347, MCRIP1, CBX5,
HCFC1, PRDM4, GNB1L, ENSG00000260282, OCEL1, ENSG00000185168, CORO1A, PIWIL4, SNHG3, ZKSCAN7, ENSG00000262099, ZNF442, ASPH, TMEM107, MAD2L1BP, PTER, ATP8A1, TMEM161B-DT, ENSG00000188002, MIR548H3, ITGB1BP2, KBTBD4, ARFGAP1, ENSG00000260669, RPLP1,
PCED1B, KRT8, MRFAP1L2, ENSG00000186448, ADAM28, PDGFRB, H2AX, OARD1, SARAF, SLC39A7, KCTD2, POLN, KIF13B, LOC124902629, ENSG00000233529, ZNF66, ZNHIT6, MTMR9-AS1, CFL2, SRR, GFER, FALEC, DUSP6, PPCDC, PWWP3A,
CCDC138, AC005845.1, ZNF271P, DIAPH3, PMS2P3, DUSP10, FPGS, FSBP, BCL9L, BAIAP3, NAGLU, TRGV7, ENSG00000231856, IFI35, ENSG00000253917, ATXN7L3-AS1, ENSG00000273734, TEX22, ENSG00000267446, ABCA11P, RNF103, CYP2S1, UCK1, NNMT, DOHH,
SMIM20, OSTM1, ZNF277, PTEN, ENSG00000278400, IRF2BP2, METTL3, CFAP36, MAP3K2, AL353604.1, CLCN7, TULP4, OTUD4, SPTLC1, ENSG00000167807, AGK, COX11, SWI5, AL162258.2, GLYCTK, TIMM17B, IL11RA, MPHOSPH9, ENSG00000262879, P2RX4,
WDR3, RAB8A, CBR4, CBY1, STAT1, PFKFB4, AC103740.2, HCLS1, DNAAF1, ENSG00000270798, AP4E1, NR2F2-AS1, KRT10, PIP5K1A, KIN, RNVU1-3, PLAUR, ZNF641, ARPP19, NT5DC3, PLCL1, BFSP1, ZKSCAN5, MRNIP-DT, TLN2,
SUSD6, ENSG00000259425, AC079313.2, ENSG00000273472, ENSA, MANEA-DT, SCRIB, MFF-DT, PCNX3, TOMM34, ZNF559-ZNF177, MGRN1, PHC3, CTSD, BANP, PPP1R14A, ITGB7, SMAD5, MICAL1, ZNF654, PARPBP, CDK7, SMCHD1, AC026191.1, KLHDC10,
B3GALT4, ENSG00000105889, RCOR1, ZCCHC10, SUOX, ENSG00000283580, ENSG00000259251, AC068205.2, ENSG00000224063, DDHD2, AC010198.1, METTL8, PES1, TRIO, TREX2, NAGK, TM7SF2, NTAQ1, P4HA2, TRIM37, H2AC13, POP1, HYLS1, DNAH10, ISY1,
AC091212.1, ATP1B2, DICER1, SIRT7, ZSCAN23, ENSG00000256643, ENSG00000262000, AC112721.2, SCLY, FAM229B, PRIM1, ATG9A, ZNF35, ATG2A, LMLN, CDC73, RNF216P1, AL139286.2, EBPL, SAP30, XG, ZNF747-DT, TAT-AS1, ALDH1B1, TMEM263-DT,
LRP2BP, PDE4DIPP6, WARS1, IL1A, TXN2, MCTS1, ABHD10, SYNGR2, ETV2, ENSG00000228323, DAP-DT, ARAP3, CHKB-DT, PTPN1, CFAP73, PRELID2, RFX5, PPP6R2, DRG1, ZNF765, PTPN13, PIF1, CATSPERD, AC091271.1, AL359878.1,
ZSCAN9, WDR13, ENSG00000212978, VPS36, AC015912.3, SREK1, ACAD10, HSF2BP, NCBP2AS2, CRAMP1, ENSG00000271576, ARAP1, UNC79, MED9, ENSG00000238058, THAP7, ENSG00000253618, CCNH, RAB3GAP2, SH3RF1, NIF3L1, TRIP4, DPYSL2, IRF8, EEF1AKMT1,
ENSG00000226944, SPSB1, ALG1, AC133550.3, CHD2, TRIM13, AC105137.2, MYDGF, DCAF4, NEU1, BCL2L12, EFCAB7, GTF2I, ENSG00000278217, HINFP, PURG, SLC16A9, PHACTR4, PBDC1, ENSG00000236008, SNHG7, AC104187.1, PMS1, STYX, G3BP1,
IL2RG, FAM174B, ADNP, C2orf15, CCDC9, AC009403.2, CD81, BBLN, PRDX1, ARHGEF7, RNF138, RBBP7, CXCR4, TMEM123-DT, ID2, AKAP1-DT, CSTF2, RNF6, ZNF7, UBQLN4, ANAPC16, AC020978.4, ENSG00000259467, AC025262.1, RAB5A,
AP1AR, ZFX-AS1, ING2-DT, NHLRC3, SND1, ZSWIM2, ENSG00000271938, MIR3142HG, ZBTB35, AFG2B, ATP6V0A2, PRPF39-DT, SPIN4, CERT1, FARSA, CELF1, ZFPL1, UBL4A, ENSG00000151067, RBM42, SETD6, RSAD1, GATD1-DT, S100A13, B4GALT3,
COMMD4, ARPC1A, PLAGL1, MMP24OS, TRAPPC14, ZIC2, HEG1, RBM15B, EIF3D, C1orf216, TUBE1, AFG2A, DYNC1H1, FXN, ZNF346, PPIL4, EFR3A, ENSG00000223896, MRPL43, ATF7, ENSG00000264772, EMD, JMJD6, AC023347.1, USP48,
DCXR, LOC100996437, INTS12, MARCHF6-DT, SLC25A23, AC055811.3, CABLES1, TOR1AIP1, HILPDA, KRABD4, PDIK1L, ENSG00000182912, IRAG1-AS1, CEP89, PAAF1, ENSG00000279879, DOCK7-DT, AL645608.1, CDIN1, WDSUB1, GOLGA8A, NOL7, TRIM39, SDHAP1, IPO9,
TMEM234, SGMS1, CDC42EP2, MIA3, EIF2S1, SLC39A13, CSTF3, ENSG00000263063, DAB2IP, HLA-DPA1, RNF168, ATL3, FAF1, AIDA, CNOT4, ATF7-NPFF, SLC7A1, BKGD, SRRM1, ANKHD1, TSLIG3C, SERPINH1, SLBP, AC090510.3, PSMD14,
ENSG00000279363, HSPH1, ENSG00000279227, MCCC1, MAP2K5, DNAJA2, RNU5D-1, PIK3R5, AC011445.2, GNA15-DT, FOXA3, PAM, MICU1, C9orf85, STXBP5, CCDC126, FAM120C, CRK, NPDC1, ACACA, STN1, FIBP, SAXO2, ENSG00000171570, POT1,
SLC25A30, ANKRD27, PXK, DNAJC30, ASB1, RGS16, CHCHD7, GLRX2, ENSG00000278773, DNAH8, NAA25, IFI27L1, NQO1, ANKRD11-DT, AL138831.1, CENPI, RUVBL1-AS1, CTTN, VTRNA1-1, SLC6A6, ENSG00000216775, NBR1, RNF32, LOC124904154, HAPSTR1,
ZNF428, PLPP6, MIF4GD-DT, SKP1, BTN2A2, RNA5SP44, RNPC3-DT, AC011498.1, ENSG00000256100, PLAGL2, PPM1K-DT, ENSG00000225511, C14orf93, NUDT21, UTP3, RPL23AP7, AL137802.2, GATAD1, MARCHF7, POGLUT2, GET4, PRKCA, TAS1R1, EIF3E, ACOT2,
WDR7, NRROS, HIST1H3C, ACO1, AC243547.2, AP4S1, COL2A1, SDHAF4, SLC35E3, ADGRE2, TCP11L1, PARVB, CUL4A, TBC1D8, MICAL3, PYURF, LINC02525, AL049597.2, ZNF426-DT, RAD9A, RAD51AP1, CLEC17A, KDM8, IGLV3-22, PNMA1,
MFN1, RPL21P29, ANKRD63, PHLDA2, LINC00933, RRP1, RN7SL521P, RNF216, ABO, KLHL12, CORO1C, HECTD2, NFKBIE, MCAT, HCG25, ZNF528, WDR45, IRF2-DT, YARS2, IQGAP2, DIS3L, DDX53, AL135905.1, NEK4, C6orf52,
H2AC14, TMEM256, HIF1A-AS3, AP3B2, DLL1, E4F1, MAML1, SAAL1, FOXO4, ZNRF2, FAM120B, ENSG00000203546, JMJD1C-AS1, LOC730098, AC010201.1, MRFAP1, EXOSC2, AMER1, PLCB2, MARF1, ATP8B3, ZNF816-ZNF321P, ATE1, MED28-DT, AC242426.3,
TBCK, ADAM22, TIAL1, ANXA5, PPP1CA, TOPORS, MRPS27, TMTC3, SNRPA1-DT, COX6A1, THBS3-AS1, ATG12, SMG7-AS1, BCS1L, ZNF689, RNF10, KLC1, BAZ2A, HSD17B10, SDAD1, DAPK3, EP300, DEK, ZNF423, OGG1,
BNC2-AS1, SLC7A6OS, DAAM1, LINC00659, MARCHF3, SPATA6, GOLGA2, HARS2, AC068831.6, BLMH, IDH1, GAREM2, ENTREP3, METTL2B, PSMD7, ZNF524, MYOM2, THAP1, PSMC3IP, SP8, GTPBP4, TTC12-DT, FDFT1, MIR760, NSD1,
GANAB, FAM43A, ARMH4, FAHD1, ZNF671, GMPPA, SLC25A21, PABPC1L, ENSG00000260233, AC092652.2, CENPW, ZNF189, GCC2, KIF9, SMIM7, ENSG00000204055, CIB1, NFATC2, MYL12-AS1, CCNT1, PRPF18, FOCAD-AS1, ZFP1, ZNF43, DNM1L,
CMAHP, AL160291.1, ANKRD12, CTDSP2, ARCN1, ST3GAL4, MAGEH1, POLR2E, HPS6, ENSG00000141979, TMEM231, KIF14, MAN2A1, ENSG00000223797, PGM2, ARRDC1-AS1, APTR, ENSG00000267699, CYLD, REEP5, TRIM35, ETV4, PRR13, TSSC2, FGFR1OP2,
MSH6, COX15, ENSG00000235214, BRD8, PHB2, CHPF, MFF, GTF2H2C, TMEM198, VAT1, KRI1, BOP1, NUP42, LINC01144, ZNF77, ITPA, CEP57, WDR24, ENSG00000228624, FAM76B, CCNL1, LSR, TIA1, ENSG00000255835, DNAAF5,
UBA3, PRR4, ZNHIT1, LOC124904917, NECAP2, CDKN1A, DKFZP434A062, ENSG00000239985, ENSG00000215154, HNRNPR, ETNK1, ENSG00000259943, USP30, METRNL, RABL6, ENSG00000237945, PPP1R8, FSD1L, LOH12CR2, ENSG00000255139, HYAL3, OGFR, SDF2, ENSG00000273217, ATP6V0D1,
H6PD, MEMO1P4, AC009163.7, RANBP3, PSMD11, KMT5A, TAP1, F2RL1, ENSG00000272162, DPY19L4, ZFP62, MAP2K5-DT, HIRA, YIPF2, RSAD2, SIRT1, XIAP, AC084398.2, AKR1C1, LINC00863, DNPEP-AS1, AMZ2P1, ENSG00000196951, SLC22A4, NFKBIA,
TOR4A, WAPL-DT, CDC42SE1, PDRG1, POLK, KIAA0930, SPPL3, ZNF674, RNU1-148P, WTAP, AC097372.1, ZNF579, VWA7, DGAT2, CLPB, SUGP1, B3GLCT, GALNT3, YOD1, BCR, SPPL2A, TMEM11, SAT1-DT, GEMIN5, VPS33A,
ACTMAP, NAT1, LINC02831, TOMM40L, TYMS, CCDC28A-AS1, YEATS4, PRPF38A, ADCK5, CD68, SMUG1, KDM4A, SLC39A9, JARID2-AS1, LRBA, MSH5-SAPCD1, IDNK, ARHGAP30, ENSG00000259319, NOP53, PNP, KIAA1755, BDNF-AS, LOC105274304, NUP50,
MED27, CRADD, RHOT2, TFIP11-DT, NDUFA6, AARS2, LOC115308161, CASP9, LENG8, ZNF529, PREB, ZNF141, NELFA, ZNF331, PAM16, PNN, ZNF225-AS1, HSPA4L, RPL19, XPA, PLEKHG4, LINC02281, DNAJC11, RNVU1-2, AC067930.1,
RNF31, GDE1, AC015795.1, PLEKHA1, TCL1A, ANKRD31, CDC14A, SNHG33, PABIR1, ENSG00000272273, ENSG00000280340, CST3, UBXN2A, NR4A1, NDUFB1, ENSG00000275559, FER, H2BC16P, UBE2Q2P1, CLINT1, ENSG00000174840, CTR9, ZNF267, PTGES3, SELENOO,
EMG1-1, RSF1, CMTR1, NKRF, DNTTIP2, PIH1D2, GATD1, GIGYF2, ZNF507, TBP, ENSG00000267314, DCTN5, ELP2, AC092295.1, TRIR, SESN2, ENSG00000253258, STPG1, C1orf52, POLR1F, RAB27A, UBXN1, RPL29, ZNF692-DT, ENSG00000260519,
QPRT, LINC02432, LINC00680, ZNF714, ATP1A1-AS1, RPS10-NUDT3, LUC7L, SLC2A1, KRAS, ZNF441, HLA-DPB1, FBXO15, DLX4, SETX, LOC100130612, NEDD4L, AL160313.1, CZIB-DT, SLC2A3, NOC2L, FANCA, FARS2, NDFIP2, EMC1-AS1, CAT,
MIR4479, SKIC3, ENSG00000213904, INTS1, MCF2L2P1, RPL36A-HNRNPH2, ARMC6, SPN, SNX6, ENSG00000226803, KNSTRN, AAMDC, ENSG00000270177, SIX4, SNHG26, ELF4, TMEM70, IER3IP1, AC022201.2, AC012306.2, MBD5, PIGBOS1, ENSG00000234174, SACK1E, SLC39A3,
ENSG00000282206, ZNF146, G3BP2, WDR18, RIMKLB, ENSG00000271002, MIR6090, PCDH7, IL1R1, SNORD27, LOC124905134, CHPT1, WDPCP, ZEB1-AS1, MCMBP, COX14, TIMM10B, CDKN1C, FAM168B, CC2D1B, ENSG00000272562, AC009495.3, CA5BP1, TRPT1, CRLF3,
SNX17, ENSG00000273537, AHCTF1, QNG1, SRGAP2C, PLAA, ZNF736, LINC03034, PPP3CC, SEPSECS, PKN1, DDX46, ZC3H14, PELP1-DT, ZNF354A, AC012676.3, RNF167, SUPT3H, AC025766.1, JMJD7, MAP2K4, PDXDC1, BTF3, WEE1, ENSG00000226435,
DTD2, SLC37A3, RPE, CRYZL1, NABP1, CLTCL1, POMT1, CCP110, TMEM97, TERF1, CNOT11, STAR, EDC3, EDRF1-DT, RPL37, PPP2R2A, TUBGCP3, ENSG00000279613, HSPB1, ENSG00000254762, VPS51, TTI2, ARID1B, ENSG00000256966, POMZP3,
ZC3H6, TSN, AL034428.1, SNX25, TAF5, DDX47, MCM6, ENSG00000228782, VASP, ENTPD5, CNOT8, IFT70A, KDM3A, NOLC1, HECW2, L3MBTL1, CPOX, USP51, SRSF8, KDM5C, H2AZ2, SPOP, ZNF436, ATAD3A, FAU,
ENSG00000152926, POLG2, TRMT44, MCRIP2, UNC5B, ADIPOR1, GPBP1, TMCO6, BSDC1, CEP19, FSTL3, RPL27, PNCK, ENSG00000279691, ODAD4, ATAD1, COQ7, PRPF40B, TENT4B, AC044849.1, EXOSC4, ENSG00000277108, COTL1, RPS26P9, RPS13,
DZANK1, YJU2B, ATG16L2, ZSCAN20, DUS1L, TLK2, LINC01694, PYCR3, GPANK1, SPC24, AP003419.2, PPP4R1, LARS1, MATN1, LETMD1, ENSG00000255121, NSRP1, KYAT1, SLC71A3P, ECE1, ALYREF, ZNF517, SAP30L, VPS4A, SNRNP35,
TAF8, DNAJA1, NFE2L3, BAX, STRBP, CNTN2, TMEM91, DHX30, ZNF8-ERVK3-1, COA6-AS1, LENG9, FLOT1, AC114956.3, TMEM156, RPS8, C1QTNF6, TAF4B, ITGB1-DT, HSP90AB1, TMEM141, RPP38, ENSG00000281010, OGFOD1, BBS4, CCL22,
ARHGEF39, BCL2A1, LSM6, MIR155HG, POP5, HSH2D, AGO3, REDIC1, WHAMM, GRN, AP005137.2, FAM24B, CCDC112, ZNF385A, ZC3H3, STRADB, KIAA2013, ACTR3B, CALM2, GADD45GIP1, PRDX6, OSBPL5, MALT1, AC073263.2, NDUFB2,
TRABD-AS1, CIAO2A, MANF, TIMM9, TRIP6, ICE1, ENSG00000279753, TOP3A, MAP1B, PPIE, FBXO7, KTI12, CPSF7, ZNF569, LINC01162, ZNF530, PTGES2-DT, ZNF639, RRN3P1, BDP1, TAF3, RTL8B, ZMYND11, SLC25A5-AS1, STT3A,
FAAP100, IER3, FUOM, ENSG00000272822, UBN1, EEF1A1P23, AC073842.2, FZD5, AL034397.2, RNF113A, URGCP-MRPS24, QKI, TLCD3A, TMEM132E, EEF1E1, TBX3, STK26, TPM3, NRF1, TBCC, ENSG00000245750, ADGRE3, JUND, LINC02391, DDR1,
ENSG00000223478, ENSG00000279584, CTU1, NIBAN2, RNU2-37P, CSNK1A1, SEC24D, CEP192, LRRC41, GABARAPL1, RIN3, ENSG00000279283, QPCTL, MIR1915, SLC9A3-OT1, MIR3178, ENSG00000280717, TYK2, SEC23B, FNTB, BFAR, IGF2BP2, SNAP23, EGFL7, TMEM63A,
MTO1, ACSL5, D2HGDH, AC007029.1, ZCCHC8, DCP2, RAI1, EPS8, MIR1538, ACTR10, TET2, DDX39B, LINC03065, WASHC2A, ANGPTL6, BRCC3, YWHAH, ZNF410, TBC1D14, TWNK, TRMT1L, RASSF3-AS1, MOB1A, BACH2, PPARGC1B,
ATP6V1H, FHL1P1, LYRM7, LEPR, SMIM14-DT, ZSWIM8, ABCB7, TSPYL1, SP140, NAGPA, CDKL5, COX7A2, CIDEB, PARS2, RPL41, DYNC1LI1, ATF3, ADAM9, TNNT1, TOR1B, TOMM6, SCML2, PRKCQ-AS1, ZXDC, PREP,
TEX261, TRAM2, GAK, ZNF780B, SLAIN2, SDHAF2, ST8SIA4, PIGP, NKAPP1, ARRDC4, S100A11, UBR1, CCDC15, DCK, MRPS16, LOC100506235, NEIL3, ATP7B, PIK3CG, ATP6V1D, SLC48A1, LINC01169, TBC1D10A, USP1, LOC101929609,
DERA, PABIR3, NEK7, MEDAG, AC110769.2, LMF1, FMC1-LUC7L2, NUP50-DT, SUB1, CYB561A3, CDK2, TAB1, TPST2, HAUS7, TMEM68, STAG3L5P, STK35, ZC3H4, CCZ1B, TXNL4B, PFDN2, KARS1, PHF3, ACTL6A, MIR574,
TCERG1, APRT, ECI1, GART, PRH1-PRR4, ZNF655, MACROD1, AC080013.5, FDX2, LSM10, FAM117B, SIRAL1, ENSG00000266969, CPEB3, CAMK1D, DCUN1D3, TMEM50B, KBTBD8, PLEKHO2, GDPGP1, MRPL4, PACRG, HES4, RAB34, H2AC25,
AC008676.1, PIP4K2A, KHDC4, MAP1S, KHSRP, LOC124900275, BLTP2, SAMD4B, ENSG00000176933, RNF157, VTA1, ZNF185, AC093484.2, PARP2, ENSG00000280893, SDE2, RPS27A, ID4, MSMO1, CXCL8, TTLL5, RPS15, TMEM201, C16orf95, GIHCG,
ARMC9, RAPGEF6, THBS3, POLR2D, SSR3, MIR4522, PACRGL, FAM216A, FLJ46284, GPAM, SH3GLB1, WDR82, ENSG00000266950, KMT2E, CCDC43, SYCE2, SFXN4, ENSG00000265257, DNAJC2, MED18, RNU5E-6P, HPGD, ZNF692, C9orf43, SZT2,
RPL17, NDUFC1, AARS1, IL13RA1, UBA52, ZNF133, ENSG00000237854, TUBGCP6, BUD13, TRMT6, ATP13A4, PPP2R5B, PSMA2, ZC3H13, G6PC3, CARF, Telomerase-vert, NASP, GORASP2, SNHG29, KLHDC1, EXTL3-AS1, ENSG00000279689, INTS6L-AS1, DCTN6,
ST3GAL6, CLNS1A, CSE1L-DT, FAXDC2, FOXJ3, INTS10, LINC02846, RNU6-92P, PPHLN1, SPOPL, AC020905.1, UGGT1, MOCOS, UVSSA, ATP5IF1, GOLGA5, ATP5MK, EFEMP2, CTNNBIP1, ENSG00000280440, SLC25A19, TZMP1, PSMD1, MAP4K3, ZNF414,
AC008063.2, SBF1, RBMX, C11orf58, VMA22, ETFA, FASN, ENSG00000259164, SUMO1, ENSG00000223508, FBXW2, CCSAP, NEK2-DT, GCDH, DGCR8, SRA1, ATP2B1-AS1, ATP6V0A1, EPM2A, OTULIN-DT, CD274, PFDN6, AC026691.1, H2AZ2-DT, ANAPC4,
STARD5, LINC00028, SPEF2, ZNF618, AC009478.1, ZNF443, SMAD2, DDX59, GFI1B, NUBPL, ITPR1, AL137856.1, AC009803.2, RNF41, MTLN, NAT14, AC022167.2, ZBED6, PLEKHA2, SCAF11, SLC27A5, PPP2R5E, LOC100419046, GNL2, ENSG00000259316,
BET1L, METAP1D, BBS1, NUP160, ENSG00000255432, GPS2, ZZEF1, PPP1R15A, IGFBP7, ESD, FAM162A, SPRYD3, IMPDH2, AK6, AGBL2, TM9SF3, TIFA, CHMP4C, TRRAP, EPB41L2, ARPP21, AC068724.1, ENSG00000203497, NSMCE3, ADNP2,
PHF2, IPMK, INTS6, PSMG1, LINC02583, AIMP1, NANP, ENSG00000279601, RN7SL15P, ABHD2, MRI1, COPS5, DR1, LINC01315, ZMAT3, LOC124902453, MAGEC2, BAG4, CSMD1, ENSG00000230337, PAK4, AC103591.3, DNAJC27, AC004233.1, SARM1,
ENSG00000253582, NOP16, LARP1B, NUCB1, MRTFA, CZIB, PSMA5, NIFK-AS1, DLGAP4-AS1, TRAPPC6A, SFT2D2, ENSG00000275948, FAM78A, ESRRA, CYB5R2, FAM227B, ZCWPW1, COA4, NECAP1, HS2ST1, HEATR5A, GPR155, TDG, TMUB2, CHD6,
MSANTD2, UBQLN2, TRMT2A, ZCRB1, DCAF6, TAF4, ALG10B, BICD1-AS1, WDR11, CNOT2, TYW5, ARPC4-TTLL3, HEATR5B, FIP1L1, STYXL1, SLC35A2, MRPL47, NAE1, MIR585, DSE, TACC1, JPT1, AC004528.2, MACO1, INTS9,
GRHL3, NUP43, SETD5, AC007950.2, ENSG00000253603, TELO2, STAU2, MYOM3, FAM227A, RUVBL2, ARL2BP, ENSG00000223804, CEP57L1, COL7A1, EGLN1, ZNF274, ISY1-RAB43, CYP1B1, MRPS34, MBD3, ENSG00000249572, SEC14L1, DCLRE1C, MEPCE, KCTD3,
VTRNA1-3, AKTIP, DHX35, DNTTIP1, CSK, FMO5, HMGXB4, UBE2Z, BAZ1B, LRRC20, STAM2, EID1, SNRK, DNAJB4, SATB2, DHRS11, BCAS2, CDC42EP1, DDX21, SLC7A5P1, FZD4-DT, MZT2A, ZBED5-AS1, RCAN3, ENSG00000259595,
EPC2, RWDD4, PIGF, GALE, SLC67A1, OSBPL3, TMEM243, SNHG28, SENP5, CHST10, ZNF426, GRPEL2, SNAP47, C22orf23, MTCH2, MRPL46, CKLF, DEF8, LACTB2, GPN2, TTC17, AC004908.2, KLF7, SMAD4, SNRNP200,
CREG1, HSP90AA1, ZDHHC16, ZSCAN32, PARGP1, NDUFV3, LIMCH1, AL590787.1, PPIL3, LINC01756, UNKL, IKZF5, ADD1, ZNF528-AS1, DCLRE1B, TENT2, RACGAP1, RAD21L1, TBCEL, GEMIN2, AQP6, ARMC10, SBDS, MDN1, KCTD21-AS1,
ANXA4, MGAT5, DNAJC19, CEBPZOS, AC074050.2, RALGAPA1, TRNAU1AP, KNTC1, S100A10, HROB, SLC10A7, SOD2, INSIG1-DT, ZNF300, TNFAIP2, GINM1, TEX38, DBR1, NPIPB2, ENSG00000186854, QSOX2, SPDYC, AMHR2, DAXX, ADGRB3,
ENSG00000273299, TTF1, SNRNP40, ZNF205, ZNF69, LUC7L2, ENSG00000269961, KDM7A-DT, MIR3154, HLA-F, LIMK2, CARD10, AC090023.2, MRPL10, SSB, SENP7, AL353708.3, ENSG00000270604, PDS5A, CCZ1P1, LINC01411, ENSG00000281676, ZNF701, DOLK, RPL32,
TRMT61A, OBI1, MIR3613, ZNF230-DT, P2RX6, TEDC2, TAOK2, AC243571.2, SNRPD1, MAP3K20, MRPL1, ANKRD44, RAB9A, TUT7, EIF4EBP2, NSUN6, CMIP, GNAS, OCIAD1, DLX2-DT, HIRIP3, MDM4, OLA1, NEIL2, ANAPC5,
ENSG00000229862, AC009570.1, BCKDHB, ZDHHC21, TMEM209, VPS37C, AL357078.1, PPIH, MTFR2, ENSG00000264187, ITGA7, UXS1, DAB1, ENSG00000280778, MYNN, TMEM203, CHURC1-FNTB, ETV5, NCK1, CBR3-AS1, RRS1-DT, MON1A, DYRK1A, ENSG00000267228, SCRN3,
INPP5K, MLYCD, DVL2, SLC66A1, ENSG00000260851, FAM114A1, SHROOM1, ENSG00000283515, MCM3AP-AS1, NEDD4, INTS3, LIN54, SFTA2, GMEB1, NEK3, NKTR, PSME2, HES6, GRIPAP1, MKRN2, SEPTIN10, TRAF2, FAM219A, YIPF3, SOX2-OT,
ATOSB, SQSTM1, BMS1P4, AC137590.2, RBM26, SLC35F6, SEC61B, P2RX1, BCAR1, CFAP251, H2BC1, URI1, OSER1, CDC42BPA, ZDHHC12, ATP5MG, AC114488.3, ENSG00000248121, ENSG00000260170, RASSF3, DGKA, UQCC4, THAP6, AC245052.1, CASP8AP2,
NAT9, TRIM47, MED23, LYL1, AZI2, ATRN, IL10RA, POLR3B, NCOA1, GPR19, BCOR, PHETA1, TMF1, UBQLN1, SNORA16A, RPS17, COQ5, STARD8, TRIM24, SNORA65, HYMAI, EBLN3P, ANKRD11, TPM1, C3orf38,
CDV3, TRPM7, LAP3, MDC1, RBAK, H2AC6, CSNK1G3, SYF2, NDUFS3, PIBF1, AL021878.2, PHF13, AC099541.1, ENSG00000203804, AP000640.1, TMX2-CTNND1, IRF1, CDKL1, NUP107, RNF126, AC017002.1, GRAMD1A, FBXO11, MIER1, SFXN2,
UMPS, SNORD35B, ABCB6, ENSG00000273432, PGBD4, TRIM45, RBM14-RBM4, ENSG00000267144, WSB2, ACP2, TXNDC12, AC005523.1, PIGX, DNAJC12, TXLNA, COQ10B, SELENOI, DDX19A, SNURF, ENSG00000282988, YAE1, ATP6V1A, KDM1A, UTP4, ASCC2,
ZNF791, ENSG00000280302, ARFGAP3, USP20, FBXL2, NT5DC1, POLR1E, H4C3, GGCX, SYP, SPHK2, ZBTB37, MRPL30, TRAF3IP2, NOP9, SLAMF6, SAMD15, USP54, ALPK1, ZNF292, GATA6-AS1, BTBD2, HMGXB3, PRUNE2, MINPP1,
ZNF180, PPP1R14B, SNORA67, SLAMF7, ENSG00000233695, SLC25A32, NDRG2, PDE6D, TMEM208, TRPC1, PDE4D-AS1, MBD1, STT3A-AS1, APPL2, SNORD13, DHX9, DBI, CMC4, ALPK2, FH, RNF103-CHMP3, GRAMD2A, CCDC59, ACAD9, NDUFA3
